TESPA1 (Homo sapiens): relations recorded in curated interaction databases

TESPA1 interacts with BOK (IntAct/BioGRID) [PMID 26186194, 28514442, 33961781]; COL1A1 (BioGRID) [PMID 33961781]; GRB2 (IntAct) [PMID 22561606]; ITPR1 (IntAct/BioGRID) [PMID 26186194, 28514442, 33961781]; ITPR2 (IntAct/BioGRID) [PMID 26186194, 28514442, 33961781]; ITPR3 (IntAct/BioGRID) [PMID 26186194, 28514442, 33961781]; ITPRID2 (IntAct/BioGRID) [PMID 26186194, 28514442, 33961781]; KCMF1 (IntAct/BioGRID) [PMID 26186194, 28514442]; PLCG1 (IntAct) [PMID 22561606]; TP53 (BioGRID) [PMID 32807901]; VPS25 (BioGRID) [PMID 33961781]; VSIG8 (BioGRID) [PMID 26186194]; YWHAB (IntAct/BioGRID) [PMID 28514442]; YWHAE (IntAct/BioGRID) [PMID 28514442]; YWHAG (IntAct/BioGRID) [PMID 26186194, 28514442]; YWHAH (IntAct/BioGRID) [PMID 28514442]; YWHAZ (IntAct/BioGRID) [PMID 26186194, 28514442].